Organism: Mus musculus
Source: miEAA, miRWalk GO mature

microRNAs (8):
- mmu-miR-124-3p
- mmu-miR-15a-5p
- mmu-miR-19b-3p
- mmu-miR-24-3p
- mmu-miR-301b-3p
- mmu-miR-324-3p
- mmu-miR-340-5p
- mmu-miR-541-5p

microRNA set: GO0051353 positive regulation of oxidoreductase activity
